Compound: DD202-114
Species: Homo sapiens
Database: Probes & Drugs

Targets (4):
- CYP2C8 (cytochrome P450 family 2 subfamily C member 8): biochemical pActivity 6.66
- GLP1R (glucagon like peptide 1 receptor): cellular pActivity 10.52
- HTR2A (5-hydroxytryptamine receptor 2A): biochemical pActivity 5.06
- KCNH2 (potassium voltage-gated channel subfamily H member 2): biochemical pActivity 4.8
